lysophosphatidic acid receptor activity
Sus scrofa, Gene Ontology annotations

Combining with the phospholipid derivative lysophosphatidic acid, and transmitting the signal across the membrane by activating an associated G-protein.

Identifier: GO:0070915
Synonyms: LPA receptor activity
Parent terms: is a bioactive lipid receptor activity
Aspect: molecular function
Evidence codes: IBA biological aspect of ancestor; IEA electronic annotation

Genes annotated directly (6):
- A0A8W4FPG6: enables, IEA; IBA
- LPAR1 (lysophosphatidic acid receptor 1): enables, IEA; IBA
- LPAR2 (lysophosphatidic acid receptor 2): enables, IEA
- LPAR3 (lysophosphatidic acid receptor 3): enables, IEA
- LPAR4 (lysophosphatidic acid receptor 4): enables, IBA; IEA
- LPAR6 (lysophosphatidic acid receptor 6): enables, IBA
